p-Aminoclonidine hydrochloride
Homo sapiens, DSigDB

Evidence: approved drug, PubChem bioassay activity

Targets (3):
- ADRA2C (adrenoceptor alpha 2C)
- ADRA2A (adrenoceptor alpha 2A)
- ADRA2B (adrenoceptor alpha 2B)
